Organism: Candida parapsilosis CDC317
Source: Gene Ontology annotations
Aspect: biological process
Evidence codes: IEA electronic annotation

Genes annotated directly (1):
- CPAR2_800980: acts upstream of or within, IEA

Further genes annotated to more specific terms (1):
USO1

GO term: Golgi organization
A process that is carried out at the cellular level which results in the assembly, arrangement of constituent parts, or disassembly of the Golgi apparatus.
Identifier: GO:0007030
Synonyms: Golgi apparatus organization; Golgi organisation
Parent terms: is a organelle organization; part of endomembrane system organization
Child terms with annotated genes: vesicle fusion with Golgi apparatus (1)
